Organism: Homo sapiens
Source: MSigDB 2026.2.Hs, Human Phenotype Ontology

Members (18):
- LMNA (lamin A/C)
- CA2 (carbonic anhydrase 2)
- SAA1 (serum amyloid A1)
- COMP (cartilage oligomeric matrix protein)
- ARSB (arylsulfatase B)
- CCND1 (cyclin D1)
- LTBP3 (latent transforming growth factor beta binding protein 3)
- B2M (beta-2-microglobulin)
- SH3TC2 (SH3 domain and tetratricopeptide repeats 2)
- IDUA (alpha-L-iduronidase)
- GNAS (GNAS complex locus)
- ADAMTSL2 (ADAMTS like 2)
- GSN (gelsolin)
- TTR (transthyretin)
- AIP (AHR interacting HSP90 co-chaperone)
- FBN1 (fibrillin 1)
- GPR101 (G protein-coupled receptor 101)
- GNPTAB (N-acetylglucosamine-1-phosphate transferase subunits alpha and beta)

Gene set: HP_ENTRAPMENT_NEUROPATHY
Entrapment neuropathy. Malfunction of a peripheral nerve resulting from mechanical compression of the nerve roots from internal or external causes and leading to a conduction block or axonal loss. [https://orcid.org/0000-0002-0736-9199]
Exact source: HP:0012181
